# MYD88

Organism: Homo sapiens
Source: miEAA, NPInter mature

microRNAs (31):
hsa-miR-190b-5p hsa-miR-138-2-3p hsa-miR-7-2-3p hsa-miR-520f-3p hsa-miR-19b-1-5p hsa-miR-4300 hsa-miR-654-3p hsa-miR-200b-5p hsa-miR-429 hsa-miR-548q hsa-miR-455-3p hsa-miR-550a-5p hsa-miR-670-5p hsa-miR-920 hsa-miR-877-3p hsa-miR-200c-3p hsa-miR-665 hsa-miR-493-3p hsa-miR-924 hsa-miR-218-1-3p hsa-miR-424-3p hsa-miR-340-5p hsa-miR-190a-5p hsa-miR-4458 hsa-miR-4500
hsa-miR-675-3p hsa-miR-4317 hsa-miR-4312 hsa-miR-155-3p hsa-miR-3199 hsa-miR-627-5p
